Organism: Mus musculus (genes given as human orthologs)
Source: Harmonizome dataset MPO Gene-Phenotype Associations
Set type: phenotype
Association: gene-phenotype associations from phenotyping studies of knockout mice
Measurement: association by various assays depending on phenotype

Genes (35):
ADORA3, CACNA2D3, CCKBR, CSRP2, DLG4, ESR1, ESR2, FRMPD4, GLRA3, GRIA1, GRIA2, GRM5, HMOX2, HOMER1, HOXD1, KCND2, KCNIP3, LPAR5, MMP24, MRGPRD, NR2F6, NTRK1, PRKAR1B, PRKCG, PROKR1,
PTGER1, PTGS1, PTGS2, PTPRZ1, SCN11A, TACR1, TRPM3, TRPM8, TRPV1, TRPV4

Set: abnormal nociception after inflammation
changes in pain thresholds after inflammation (Mammalian Phenotype Ontology, MP_0002736)
Link: http://www.informatics.jax.org/searches/Phat.cgi?id=MP:0002736
